Disease: dilated cardiomyopathy
Species: Homo sapiens
Database: GenCC gene-disease validity submissions
Identifier: MONDO:0005021

Genes (40):
- ACTC1 (actin alpha cardiac muscle 1): strong (autosomal dominant, PanelApp Australia) PMID:9563954 PMID:14605248
- ANKRD1 (ankyrin repeat domain 1): limited (autosomal dominant, ClinGen) PMID:19525294 PMID:19608030
- BMP10 (bone morphogenetic protein 10): limited (autosomal dominant, PanelApp Australia) PMID:30578383
- C10orf71 (chromosome 10 open reading frame 71): limited (autosomal dominant, Ambry Genetics)
- CDH2 (cadherin 2): limited (autosomal dominant, ClinGen) PMID:15662031 PMID:28280076
- CTF1 (cardiotrophin 1): limited (autosomal dominant, ClinGen) PMID:7862649 PMID:8833032
- DTNA (dystrobrevin alpha): limited (autosomal dominant, ClinGen) PMID:27532257 PMID:28416588
- FBXO32 (F-box protein 32): limited (autosomal recessive, Ambry Genetics); limited (autosomal recessive, ClinGen) PMID:24789905 PMID:26753747
- FLNC (filamin C): definitive (autosomal dominant, Ambry Genetics); definitive (autosomal dominant, ClinGen) PMID:22020047 PMID:27908349; definitive (autosomal dominant, G2P) PMID:2843697 PMID:22020047; strong (autosomal dominant, PanelApp Australia) PMID:15929027 PMID:32112656
- GATA4 (GATA binding protein 4): limited (autosomal dominant, Ambry Genetics)
- GATA6 (GATA binding protein 6): limited (autosomal dominant, ClinGen) PMID:9294001 PMID:25119427
- GCOM1 (GCOM1, MYZAP-POLR2M combined locus): moderate (autosomal recessive, Ambry Genetics)
- ILK (integrin linked kinase): limited (autosomal dominant, ClinGen) PMID:8538749 PMID:16921028; limited (autosomal dominant, PanelApp Australia) PMID:17646580 PMID:25163546
- JPH2 (junctophilin 2): limited (autosomal dominant, ClinGen) PMID:10949023 PMID:15541368
- LMOD2 (leiomodin 2): strong (autosomal recessive, PanelApp Australia) PMID:26487682 PMID:31517052
- MIB1 (MIB E3 ubiquitin protein ligase 1): limited (autosomal dominant, ClinGen) PMID:12351649 PMID:23314057
- MYBPC3 (myosin binding protein C3): limited (autosomal dominant, ClinGen) PMID:7744002 PMID:8631348; limited (autosomal recessive, ClinGen) PMID:7744002 PMID:8631348
- MYL2 (myosin light chain 2): limited (autosomal dominant, ClinGen) PMID:7236212 PMID:8316857
- MYLK3 (myosin light chain kinase 3): moderate (autosomal recessive, Ambry Genetics); moderate (autosomal dominant, ClinGen) PMID:17885681 PMID:18202317; moderate (autosomal dominant, PanelApp Australia) PMID:29235529 PMID:31244672; moderate (autosomal recessive, PanelApp Australia) PMID:29235529 PMID:31244672
- MYPN (myopalladin): strong (autosomal dominant, PanelApp Australia) PMID:18006477
- NEBL (nebulette): limited (autosomal dominant, ClinGen) PMID:20951326; moderate (autosomal dominant, PanelApp Australia) PMID:27186169
- NRAP (nebulin related anchoring protein): strong (autosomal recessive, ClinGen) PMID:10320340 PMID:12692149; strong (autosomal recessive, PanelApp Australia) PMID:28611399 PMID:30384889; definitive (autosomal recessive, LiferaOmics) PMID:10320340 PMID:12692149
- OBSCN (obscurin, cytoskeletal calmodulin and titin-interacting RhoGEF): limited (autosomal dominant, ClinGen) PMID:11448995 PMID:26406308
- PHACTR2 (phosphatase and actin regulator 2): limited (autosomal recessive, Ambry Genetics)
- PLEKHM2 (pleckstrin homology and RUN domain containing M2): limited (autosomal recessive, Ambry Genetics); moderate (autosomal recessive, ClinGen) PMID:26464484 PMID:35862026; moderate (autosomal recessive, PanelApp Australia) PMID:26464484 PMID:35862026
- PPA2 (inorganic pyrophosphatase 2): strong (autosomal recessive, ClinGen) PMID:16300924 PMID:27523597
- PPCDC (phosphopantothenoylcysteine decarboxylase): limited (autosomal recessive, PanelApp Australia) PMID:36564894
- PPP1R13L (protein phosphatase 1 regulatory subunit 13 like): definitive (autosomal recessive, G2P) PMID:28069640 PMID:32666529
- PRDM16 (PR/SET domain 16): strong (autosomal dominant, ClinGen) PMID:23768516 PMID:29367541; strong (autosomal dominant, PanelApp Australia) PMID:23768516 PMID:29367541
- RBM20 (RNA binding motif protein 20): definitive (autosomal dominant, ClinGen) PMID:19712804 PMID:20590677
- RHBDF1 (rhomboid 5 homolog 1): moderate (autosomal recessive, PanelApp Australia) PMID:32870709
- RPL3L (ribosomal protein L3 like): limited (autosomal recessive, Ambry Genetics)
- RYR2 (ryanodine receptor 2): limited (autosomal dominant, ClinGen) PMID:1318794 PMID:2226801
- SLC30A5 (solute carrier family 30 member 5): limited (autosomal recessive, Ambry Genetics); moderate (autosomal recessive, LiferaOmics) PMID:33547425
- SOD2 (superoxide dismutase 2): limited (autosomal recessive, PanelApp Australia) PMID:31494578
- TBX20 (T-box transcription factor 20): strong (autosomal dominant, ClinGen) PMID:10936053 PMID:14550786
- TCAP (titin-cap): limited (autosomal dominant, ClinGen) PMID:9350988 PMID:9817758
- TMOD1 (tropomodulin 1): limited (autosomal recessive, ClinGen) PMID:2380244 PMID:8661028
- TNNI3K (TNNI3 interacting kinase): moderate (autosomal dominant, ClinGen) PMID:12721663 PMID:19763165
- TXNRD2 (thioredoxin reductase 2): limited (autosomal dominant, Ambry Genetics)

Shown not to apply (7):
- LRRC10 (leucine rich repeat containing 10): no known disease relationship (autosomal recessive, ClinGen) PMID:17601532 PMID:17626279
- MYL3 (myosin light chain 3): disputed evidence (autosomal dominant, ClinGen) PMID:26458567 PMID:35714796
- NPPA (natriuretic peptide A): no known disease relationship (autosomal recessive, ClinGen) PMID:21403123 PMID:23275345
- PDLIM3 (PDZ and LIM domain 3): disputed evidence (autosomal dominant, ClinGen) PMID:17254821
- PKP2 (plakophilin 2): disputed evidence (autosomal dominant, ClinGen) PMID:15479741 PMID:20716751
- RTKN2 (rhotekin 2): no known disease relationship (autosomal recessive, ClinGen) PMID:29886034
- TMPO (thymopoietin): refuted evidence (autosomal dominant, Ambry Genetics)
